Organism: Homo sapiens
Source: Harmonizome dataset CCLE Cell Line Gene CNV Profiles
Set type: cell line
Association: gene-cell line associations by copy number variation of gene across cell lines
Measurement: copy number variation by microarray

High copy number (432):
ASB3, TMEM163, LRRTM4, GPR75-ASB3, IPO8, ESR1, ETFBKMT, AMN1, DENND5B-AS1, FLJ13224, SINHCAF, DENND5B, LINC00941, CAPRIN2, CFAP43, FGD4, H3-5, DDX11, TSPAN11, DDX11-AS1, MIR1281, LINC01014, EP300, NCOA7, SLC66A2,
TXNL4A, HSBP1L1, RBFA, KCNG2, KC6, RIT2, PARD6G-AS1, CTDP1, PIK3C3, PARD6G, RESF1, SYT4, DSCAM, SALL3, ESCO1, LOC100131655, LINC00908, ZNF516, BICD1, LOC339298, NFATC1, SERPINB8, LINC00305, SERPINB2, HMSD,
SERPINB10, ADNP2, LOC400654, LOC284294, MIR320C1, SNRPD1, ATP9B, GREB1L, LOC729950, GALR1, ZNF236, DCC, LINC01630, MBP, CBLN2, MIR548AV, MIR5011, MYO5B, ABHD3, ZBTB7C, RPL17, SNORD58C, MIR1539, SNORD58B, SNORD58A,
ACAA2, C18orf32, RPL17-C18orf32, SCARNA17, LIPG, MIR4743, TPGS2, NOL4, MBD1, CFAP53, CXXC1, MIR4320, SKA1, LOC100505549, LOC100505776, MAPK4, HAUS1, ARK2N, MRO, ATP5F1A, ME2, ELAC1, PIAS2, ELOA3BP, ELOA3P,
ELOA3DP, ELOA2, KATNAL2, HDHD2, IER3IP1, SMAD2, MIR122, MIR3591, PTGR3, TSHZ1, SMIM21, LOC400655, ARK2C, FBXO15, TIMM21, C18orf63, LOXHD1, SS18, MEX3C, MIR5583-1, MIR5583-2, SNX29P2, TMX3, LOC100505817, MIR133A1,
MIR1-2, MIR4319, CD226, LOC100505474, LINGO2, SETBP1, RTTN, SOCS6, PSMA8, DNMT3L, ICOSLG, CFAP410, PFKL, AIRE, CDH19, BOD1L2, ONECUT2, FECH, NARS1, ST8SIA3, LINC-ROR, SNORA37, MBD2, C18orf54, POLI,
STARD6, CCND2, SERPINB7, HRH4, MIR4744, DYM, SMAD7, CTIF, GAREM1, ALPK2, AQP4-AS1, ZNF532, KRTAP10-1, TSPEAR-AS2, KRTAP10-2, KRTAP10-3, KRTAP10-4, KRTAP10-5, KRTAP10-7, INO80C, DIPK1C, CYB5A, ZNF397, ZSCAN30, ZNF271P,
ZNF24, ZNF396, LINC00163, PICSAR, SSR4P1, UBE2G2, SUMO3, PTTG1IP, TXNL1, OACYLP, PDE4DIP, CNDP1, ZNF407-AS1, CNDP2, ZNF407, CCDC68, RAB27B, MIR4529, TCF4, KRTAP10-8, KRTAP12-1, KRTAP12-2, KRTAP10-9, KRTAP12-3, KRTAP12-4,
KRTAP10-11, KRTAP10-12, DYNAP, CDH20, PMAIP1, TAF4B, DOK6, C18ORF21, CELF4, SERPINB5, SERPINB12, SERPINB13, SERPINB4, VPS4B, KDSR, ZCCHC2, PHLPP1, TNFRSF11A, DSEL, SERPINB11, IMPACT, FHOD3, MIR3975, AQP4, ASXL3,
WBP11P1, RBFOX3, RNF152, KIR2DL1, LRRC3-DT, LRRC3, TRPM2, LMAN1, CPLX4, RAX, CSTB, LOC284837, RRP1, CCBE1, PDXK, MEP1B, CHST9, MALT1, KRTAP10-6, MIR302F, DTNA, NEDD4L, ST8SIA5, CRYAA, SLC14A1,
MIB1, LINC00907, MC4R, LINC01547, SLX9, GRP, SEC11C, NETO1, ITGB2-AS1, ITGB2, CCDC102B, KIAA1328, CABYR, MIR320C2, SLC39A6, ELP2, RNF138, MIR4318, PCAT18, MAPRE2, RELCH, MIR187, RNF125, MOCOS, GALNT1,
ZNF521, PWP2, GATD3, MYCNOS, MYCN, MIR4741, PSTPIP2, SPATC1L, FTCD, WDR7, RRP1B, KRTAP10-10, SLC14A2, TTR, DSG2, B4GALT6, TRAPPC8, SLC25A52, LOC100652770, SIGLEC15, EPG5, KCTD1, ADARB1, DSG1, OSBPL1A,
LOC100129027, LOC642852, POFUT2, TRAPPC10, AGPAT3, COL6A1, LINC00319, PIGN, BCL2, LINC00313, RBBP8, CDH7, CDH2, DSC1, MC5R, COL18A1-AS2, COL18A1-AS1, CABLES1, KIR2DS4, DSC2, DSG3, PCBP3, KLHL14, COL6A2, DSC3,
MIR4526, MIMS1, RNMT, DSG4, MIR5190, LOC643542, ROCK1, CTAGE1, CIDEA, GATA6, LDLRAD4-AS1, CYP4F35P, MC2R, KIR3DL2, C18orf61, RIOK3, KIR3DL3, CEP76, SLC35D4, PTPN2, PSMG2, CEP192, SPAG16, SEH1L, CXADRP3,
POTEC, STK10, PRELID3A, AFG3L2, TUBB6, MIR924HG, ANKRD20A5P, TTC39C, SPIRE1, LOC644669, SERPINB3, MIR3156-2, TSPEAR, NAPG, CCDC178, APCDD1, MPPE1, NPC1, ANKRD29, RPRD1A, CHMP1B, TXNDC2, VAPA, RAB31, RMC1,
LAMA3, IMPA2, ZNF519, SEM1, LDLRAD4, PPP4R1, TWSG1, RALBP1, PIEZO2, MIR3976, MIR3976HG, ATP8B1, TMEM200C, GNAL, LOC100506136, LRRC30, NDUFV2, LAMA1, ANKRD12, LINC00668, LINC00526, AKAIN1, LINC00667, ZBTB14, EPB41L3,
ANKRD30B, LINC01387, MIR4317, DGCR6, SHLD2, RAB12, MTCL1, PRODH, ARHGAP28, SIK1, USP14, THOC1, LINC00470, L3MBTL4, ADCYAP1, LOC100192426, ROCK1P1, METTL4, NDC80, COLEC12, TYMS, CLUL1, TYMSOS, DLGAP1-AS5, SMAD4,
LOC727896, LPIN2, CBX3P2, P4HA3, YES1, EMILIN2, DLGAP1-AS3

Low copy number (1890):
JPT1, MIR4799, ZNF503-AS2, OLFML3, EFL1P1, STX8, ZNF503, TRHDE, ARHGAP10, MYT1, ITGA8, SCN3A, GRB14, SNORA70F, SLC38A11, GALNT3, COBLL1, SCN2A, CSRNP3, TECTB, MRPL35, MC3R, CIMIP1, SUMO1P1, ZNF217,
PPP4R1L, GCNT7, RTF2, FAM209B, FAM209A, AURKA, CASS4, CSTF1, MIMS2, TFAP2C, ZBP1, SPO11, MTRNR2L3, PFDN4, RBM38, GNAS, MIR296, MIR298, GNAS-AS1, NPEPL1, STX16-NPEPL1, STX16, CBLN4, RAB22A, SALL4,
ZFP64, NELFCD, LOC100506384, UNC5C, ADAMTS9, PMEPA1, MIR4532, RGS19, TCEA2, LKAAEAR1, SOX18, C20orf204, MIR941-3, MIR941-2, MIR941-1, MIR941-4, MIR647, MIR1914, PRPF6, UCKL1, ZNF512B, SAMD10, UCKL1-AS1, HELZ2, TPD52L2,
ABHD16B, CTCFL, PCK1, STMN3, AAR2, EPB41L1, NPBWR2, OPRL1, ALK, FNDC11, PTK6, SRMS, PPDPF, TNFRSF6B, ZGPAT, LIME1, SLC2A4RG, RAE1, FAM161A, CCT4, SPATA2, TRERNA1, CEBPB, PEDS1-UBE2V1, PEDS1,
UBE2V1, PPP1R3D, FAM217B, SYCP2, NME7, DPM1, KCNG1, MOCS3, MIR645, BCAS4, RIPOR3, PARD6B, MIR3194, EDN3, ZNF831, APCDD1L, CTSZ, ATP5F1E, MIR4325, BMP7, SNORD12C, SNORD12B, ZFAS1, SNORD12, EEF1A2,
ARFRP1, MIR5192, RTEL1-TNFRSF6B, RTEL1, MIR4326, ARFGAP1, COL20A1, MIR124-3, RNF114, FLJ16779, CHRNA4, NKAIN4, BIRC7, MIR3196, YTHDF1, MIR4533, SNORA70B, AHSA2P, MIR4758, RBBP8NL, RPS21, CABLES2, RAB11FIP5, OGFR, MRGBP,
MIR646HG, IRF2, CDH26, SLCO4A1-AS1, SLCO4A1, MIR133A2, COL9A3, DPH3P1, TCFL5, CFAP36, MIR1257, PSMA7, HRH3, SLC9A8, RAB5IF, ADRM1, SLA2, TGIF2-RAB5IF, TGIF2, MYL9, LAMA5, ADNP, SNORD92, DSN1, SNORD53,
WDR43, VAPB, LINC00029, LINC01056, DOK5, ARFGEF2, SLMO2-ATP5E, PRELID3B, TUBB1, ZNFX1, RUMY4, PPIAL4G, ANKRD20A12P, LOC654342, DNAJC5, SNRPG, SNRNP27, CLEC4F, FIGLA, TGFA, MPHOSPH10, TIMCC, NFU1, LOC100133920, PAIP2B,
ANKRD53, VAX2, OR7E91P, TEX261, CD207, RAB1A, GKN2, BMP10, LGALSL, SLC1A4, MIR4434, LOC339807, EMX1, SPR, SFXN5, KCNB1, CYP24A1, KCNQ2, LINC00494, ACTR3BP2, TMEM17, B3GNT2, FAM133DP, B4GALT5, XPO1,
DEMA1, LOC339803, SANBR, PEX13, BHLHE23, LBX2, PCGF1, TLX2, LBX2-AS1, CCT7, MIR3126, DGUOK, SMYD5, NOTO, PRADC1, FBXO41, STAMBP, C2orf78, DUSP11, ACTG2, TPRKB, WBP1, AUP1, MTHFD2, DQX1,
MOGS, TTC31, LOXL3, TET3, CCDC142, MRPL53, DOK1, HTRA2, MOB1A, BOLA3-DT, INO80B-WBP1, INO80B, GID8, NAT8B, SLC17A9, PPP4R3B, MIR217, MIR216B, MIR216A, DCTN1, DCTN1-AS1, C2orf81, WDR54, RTKN, LOC1720,
LSM14B, MTG2, MIR3682, FAM95A, CLIP4, C2orf42, TIA1, ZNF638, TRMT61B, PCARE, SPDYA, LOC644838, ETAA1, C1D, FBXO48, MEIS1-AS3, NDRG3, ATXN2, DDX27, CSE1L, LOC100505716, LOC100131496, NCOA3, CYP26B1, PCBP1-AS1,
PCBP1, LINC01816, PCYOX1, MXD1, ASPRV1, GMCL1, ATP6V1B1, NAGK, SERTAD2, LOC400958, CEP68, KCNK15, CCN5, MIR3646, TTPAL, LINC01260, PKIG, SERINC3, SNORA36C, REL-DT, REL, PAPOLG, PUS10, LINC00659, EGR4,
ANTXR1, MIR5000, NAT8, SLC4A5, HK2, BOLA3, M1AP, SEMA4F, ALMS1, GCFC2, DIDO1, MIR1-1, CRMA, PPP1CB, PRORSD1P, PNPT1, OSER1-DT, FITM2, GDAP1L1, R3HDML, OSER1, GPR75, OSBPL2, ANKRD20A8P, TEKT4,
LOC442028, PLEK, MIR4778, CNRIP1, PNO1, APLF, DLGAP4, APCDD1L-DT, RIMS4, RPL23AP32, RPS27A, CLHC1, MIR3616, ZMYND8, MTCL2, LOC100132215, OTX1, GFPT1, MDH1, PELI1, AFTPH, UGP2, ACTR2, BCL11A, PCMTD2,
MIR4432, SLC2A10, TP53RK, GGT8P, AAK1, SLC35H1, CDH22, ZNF334, ZNF663P, OCSTAMP, ELMO2, MKRN7P, SLC12A5, NCOA5, CD40, TMSB10, MIR4264, REG1CP, REG3A, USP34, LOC100287792, TTI1, GATA5, ATP9A, EVA1A,
MIR1-1HG, EFEMP1, ERLEC1, SS18L1, MAL, CCDC88A, COL26A1, KCNIP3, PROM2, DNAAF10, PREX1, PPP3R1, PLB1, FOSL2, MTIF2, STAU1, SAMHD1, TLDC2, DBIL5P2, SNX17, EIF2B4, GTF3C2-AS1, ZNF513, TRIM54, KRTCAP3,
FNDC4, MPV17, NRBP1, GCKR, SLC30A3, IFT172, UCN, DNAJC5G, GTF3C2, FTH1P3, PPM1G, EMILIN1, KHK, PRR30, PREB, ABHD1, SLC5A6, OST4, CGREF1, TCF23, SPATA31H1, CIB4, CIMIP2C, ATRAID, ANXA4,
PTGIS, FANCL, GKN1, DYSF, LOC63930, LINC00971, COMMD1, PTPN1, WFDC12, WFDC5, KCNS1, YWHAB, STK4, WFDC9, WFDC10A, WFDC11, PI3, SLPI, SEMG2, WFDC6, SPINT3, EPPIN, EPPIN-WFDC6, WFDC10B, WFDC13,
RBPJL, SYS1, SDC4, TP53TG5, FUNDC2P2, SNAI1, LRRTM1, SNORA71C, SNORA71B, SNORA71A, SNORA71E, SNORA60, SNHG17, SNHG11, SNORA71D, ADIG, RALGAPB, MROH8, BPI, TGM2, RPRD1B, VSTM2L, LINC00489, TSHZ2, JPH2,
KIAA1755, SLC13A3, CHAC2, UBE2C, TNNC2, ZNF514, ZNF2, MRPS5, HNF4A, NBEAL1, TRIM43, MEIS1, COX5B, VWA3B, CNGA3, SOX14, CLDN18, PLTP, CTSA, PCIF1, MMP9, SNX21, SULF2, DBR1, A4GNT,
MYO5C, CENPA, MRPL33, CCDC121, GPN1, SUPT7L, AGBL5, TMEM214, MAPRE3, SLC4A1AP, ARHGAP25, EHBP1, VPS54, ADA, SACK1D, STK4-DT, PABPC1L, MATN4, WFDC2, SEMG1, PIGT, LOC90784, TRABD2A, SUCLG1, RPN2,
MANBAL, GHRH, NNAT, BLCAP, CTNNBL1, PSME4, RNF7, GRK7, RASA2, TRIM43B, FAHD2A, L3MBTL1, BABAM2-AS1, MYBL2, PPP1R16B, NFATC2, HOXD4, HOXD1, HOXD3, MIR10B, HAGLR, SRSF6, SNRNP200, ASTL, CIAO1,
TMEM127, STARD7-AS1, STARD7, DUSP2, ITPRIPL1, ADRA2B, GPAT2, FAHD2CP, ARID5A, NEURL3, WFDC3, DNTTIP1, LYG1, TXNDC9, C2orf15, LIPT1, MCEE, ZSWIM1, SPATA25, NEURL2, DHX35, ZSWIM3, ACOT8, ZNF335, TRIM42,
PRR23B, FOXL2NB, FOXL2, PRR23A, MRAS, ESYT3, LINC01116, MIR1246, PISRT1, BPESC1, SELENOI, HADHB, EXOC6B, HNRNPA3, KCNK3, SLC35F6, ZNF429, FKBP7, VRK2, ERC2, LINC00309, SLC32A1, ACTR5, MIR1258, FAM86HP,
REG1B, TOMM34, MAT2A, LOC100630918, GGCX, TSLIG3A, SMYD1, FABP1, MIR4780, THNSL2, SRC, POLE4, KCMF1, ATP1B3, ALMS1P1, CD8A, KRCC1, FOXI3, GTSF1L, TOX2, PXYLP1, XRN1, ATR, IFT52, CHMP3,
KDM3A, ANAPC1P1, RBKS, MTX2, HOXD8, HOXD9, HOXD-AS2, HOXD12, HOXD10, HOXD11, MIR3127, CNNM4, ANKRD39, ANKRD23, CNNM3, LMAN2L, NCAPH, FER1L5, KANSL3, CCDC85A, UNC50, COA5, ZAP70, ACTR1B, MGAT4A,
CWC22, REV1, MITD1, EIF5B, MRPL30, CHST10, LYG2, PDCL3, TSGA10, LOC339568, MIR4263, NME9, ARMC8, IL18RAP, MIR4772, IL33R, IL18R1, PIK3CB, PRR23C, MRPS22, COPB2, HADHA, GAREM2, CEP70, LCLAT1,
RBP1, RBP2, ADGRF3, MIR3128, NFE2L2, DPYSL5, PJVK, TTN-AS1, IFT70A, RBM45, IFT70B, MIR558, EMILIN3, LPIN3, TOGARAM2, REG3G, OBI1-AS1, DBNDD2, MIR4779, TGOLN2, LBP, DNAH6, LOC284950, POLR1A, CAPG,
VAMP5, VAMP8, SH2D6, TMEM150A, C2orf68, RNF181, USP39, ATOH8, SFTPB, GNLY, SNORD94, MYADML, PTCD3, NEUROD1, RBL1, RAP2B, RTN4, RPIA, SPMIP9, EIF2AK3, PLCG1, NUP35, DNAJC10, FRZB, EVX2,
HOXD13, PAQR9, LOC100507389, SPSB4, SLC25A36, TRPC1, LOC100289361, SCRN3, CIRSR, SP9, LINC01305, SEMA4C, FAM178B, GK5, TMEM182, SLC67A2, SLC9A2, PDK1, CHST2, C2orf92, UBE2E3, LONRF2, NMS, DIPK2A, MAFB,
SLC9A9-AS1, FAIM, DRC1, NMNAT3, CENPO, PTRHD1, RPL31, SNORD89, CNOT11, RNF149, MIR5696, TBC1D8, ZNF512, OTOF, PLEKHA3, PRKRA, AGPS, SSR3, TIPARP-AS1, TIPARP, PA2G4P4, LINC00881, CCNL1, ARHGAP40, CEBPZ,
SULT6B1, CEBPZOS, MIR4765, SYS1-DBNDD2, SLC33A1, ELMOD3, ST3GAL5, FEZ2, LOC100288911, LOC100271832, MIR4437, IMMT, LOC145837, RPLP1, KIF23, DYRK2, LOC100507537, DHX36, LINC02877, RNF103, ARHGEF26, ANKRD36BP2, TOP1, ZHX3, ARHGEF26-AS1,
LNPK, CD8B, PLS1, PROKR1, DLX2, METTL8, RAPGEF4-AS1, SLC25A12, DYNC1I2, DCAF17, IL20RB, TMEM131, EHD3, CHRNA1, CRACDL, WIPF1, PTX3, CDCA7, LRRC10, CCT2, MIR3913-2, MIR3913-1, GPR149, PLCH1, LBH,
ITSN2, PFN4, TP53I3, FKBP1B, SF3B6, SKOR1, LOC100130691, CALML4, CLN6, TTN, PDE11A, NLRC4, YIPF4, C15orf61, IQCH-AS1, SPAST, SLC30A6, DPY30, LYZ, MIR1279, YEATS4, KCNAB1-AS2, LINC00880, LEKR1, QPCT,
SLC66A1LP, SPESP1, ANP32A-IT1, MIR4312, PRKD3, GPATCH11, EIF2AK2, GORASP2, FEM1B, IL1R2, GAD1, CAND1, TMEM178A, LOC375196, SIAH2, ERICH6, RETSAT, CYP1B1, TSC22D2, SERP1, EIF2A, TM4SF18, TM4SF1, WWTR1-AS1, TM4SF4,
C3orf36, NTSR1, HLTF, HLTF-AS1, GYG1, HPS3, CP, SRPRB, GFM1, LXN, B3GALNT1, ARL14, MIR561, U2SURP, GPR155, OLA1, INPP4A, ZSWIM2, SPRED2, AGTR1, MLF1, LINC01122, ATF2, MIR933, ATP5MC3,
CHN1, TRIM59, SMC4, SCARNA7, MIR15B, MIR16-2, C3orf80, SRD5A2, GMPS, PHACTR3, RDH14, ECRG4, MAP3K20-AS1, LLPH, IFT80, RAB10, RGPD3, KIF3C, FAM228A, MSL2, AAGAB, WDCP, MFSD2B, MOB4, MARS2,
RFTN2, YPEL5, MAP2K5, MATN3, MIR1301, MISO1, CPSF6, EWSAT1, IL36R, IQCH, P2RY1, KCNAB1-AS1, MIR548AQ, LOC646903, PFN2, GLCE, RFX8, SHOX2, LOC100507250, SLC35E3, RAP1B, SNORA70G, NDUFAF7, RUVBL1, LINC00954,
TTC32, LHCGR, RPSAP52, STON1, HELB, FOXN2, LINC01124, SP5, MIR3919, IL12A, ACKR4, UBA5, NPHP3, ANKUB1, COMMD2, HNRNPLL, CDKL4, CLRN1, PPP1R21, THUMPD2, ITPRID2, VIT, PLSCR2, PLSCR4, RGPD4,
RYK, IL1R1, COX7A2L, CPA3, MME, RAB7A, LOC653712, ACAD9, CDV3, BFSP2, TF, PTPRB, RPN1, LINC01565, MIR4436A, WDPCP, AMOTL2, ANAPC13, MIR4788, KY, CEP63, NMD3, SPTSSB, OTOL1, NCKAP1,
C2orf66, GTF3C3, LOC100130452, TFPI, LOC728819, SP3, GEN1, GULP1, HAR1B, RAD51AP2, HAR1A, DLX1, SLC35G2, NCK1, MSGN1, PLSCR5, SEC61A1, KPNA4, MTA3, HAAO, OXER1, NT5C1B, NT5C1B-RDH14, TMBIM4, SPINT4,
MAP3K20, SLC9A4, SLC5A7, KCNMB4, ST6GAL2, PLGLA, BEST3, NR2E3, ZIC4, ZIC1, DTNB, PPP2R3A, CNOT2, FAM228B, HSPD1, HSPE1-MOB4, HSPE1, COQ10B, SF3B1, NCOA1, MCM2, TPRA1, LAPTM4A, MSTN, ORMDL1,
ASNSD1, PMS1, DYNC2LI1, RGPD4-DT, SLC40A1, POMC, DNAJC27, LINC00886, CORO2B, RHOB, HIBCH, CPM, NUP107, MDM2, MAP4K4, STRN, ANP32A, IL1A, IL1B, CKAP2L, IL37, INPP1, CFAP210, PHOSPHO2, PPIG,
SLC20A1, FLJ42351, CHCHD5, POLR1B, TTL, KLHL23, SSB, METTL5, AADACP1, SUCNR1, WWTR1, GPR171, UBR3, GEMIN6, MORN2, DHX57, PPP1R1C, ITGA4, SRSF7, ADCY3, KCNG3, LOC388942, DUSP19, LINC02898, PKDCC,
COL3A1, TCF7L1, MIR3606, MIR1245A, MIR1245B, MFSD1, CDC42EP3, DNAJB8-AS1, DNAJB8, LOC90246, GATA2, DIRC1, MIR3129, COL5A2, CFAP92, FOXD4L1, IL36RN, IL36A, IL36B, PAX8, PAX8-AS1, RARRES1, SGK2, CCDC150, NEMP2,
FHL2, MRPS9, LOC285000, GPR45, TGFBRAP1, LINC01114, POU3F3, PANTR1, LINC01102, MFSD6, DNAJC13, FAM171B, SLC3A1, SMC6, PPM1B, METAP1D, TBC1D30, OSR1, MIR4757, ITGA6, ABTB1, IRAK3, MIR4756, SPTBN1, SYT10,
PLOD2, UXS1, SIX3, LINC01121, SIX2, LINC01126, ZFP36L2, ASXL2, PODXL2, AKAP19, KBTBD12, ADD2, PAQR5, ANKAR, APOB, GDF7, ABCG5, RNF13, TMEM37, CFAP221, TMEM177, LARP6, THAP10, SNAR-H, ALG10,
ASTE1, HEATR5B, TRH, PTPN4, IL36G, TMEM247, TMCC1-DT, CERS6-AS1, MSRB3, SPC25, LINC01118, ATP6V1E2, CRIPT, RHOQ, PIGF, LINC02389, DHRS9, TFCP2L1, MCFD2, TSN, KLHL41, BBS5, FASTKD1, CALM2, PHOSPHO2-KLHL23,
IGSF10, AADACL2, MIR4268, SH3RF3-AS1, WFDC8, CLRN1-AS1, GPR87, LINC00593, LOC100499194, MIR4782, ACP3, ARHGEF33, ITGA11, GP9, SLC4A3, STK11IP, CERKL, VEPH1, IFNG, IL26, MIR629, TLE3, SLCO2A1, CPB1, SAXO6,
IL22, CHPF, TMEM198, MIR3132, ACTR3, MIR3131, TTLL4, WNT6, WNT10A, CYP27A1, CNOT9, STK36, SLC23A3, PRKAG3, RNF25, ASIC4, DNPEP, SLC11A1, VIL1, CTDSP1, MIR26B, OBSL1, PLCD4, CRYBA2, ABCB6,
CFAP65, ZNF142, ZFAND2B, DES, IHH, USP37, LOC100129175, FEV, GMPPA, RETREG2, SPEG, BCS1L, LINC00608, MIR375, CDK5R2, MIR153-1, RESP18, STK16, DNAJB2, GLB1L, ANKZF1, ATG9A, PTPRN, TUBA4A, TUBA4B,
INHA, DPP10-AS1, DDX18, CCDC93, GCG, FAP, GCA, DPP4, ADPGK-AS1, IL38, PSD4, ZNF804A, NABP1, PCOLCE2, ZFC3H1, THAP2, NAB1, TFDP2, TSLIG2, PREPL, VSNL1, HAT1, CYBRD1, CAPN14, CNBP,
HMGA2, RAB43, ISY1, ISY1-RAB43, SULT1C2, CCDC138, NPAS2, SENP8, PIAS1, UBXN2A, NUP210P1, TXNRD3, OSGEPL1, LRPPRC, DNMT3A, LDAH, BOLL, EFR3B, LINC01101, TMEM185B, DBI, PIK3R4, SCN7A, COL6A4P2, CT62,
STK17B, B3GALT1, ZC3H8, LINC01119, LEMD3, ZC3H6, RGPD8, WIF1, G6PC2, STPG4, NIFK, MIR5186, ZC3H15, BIRC6, MSH6, HMCES, COPG1, FBXO11, MIR4266, SOWAHC, MIR4265, P2RY13, MIR5704, SLC35F5, LINC01191,
RHO, H1-8, ATL2, NPHP3-AS1, RABL2A, TOPBP1, EFCC1, PLSCR1, MRPL19, CXCR1, NHEJ1, CATIP, TMBIM1, PTPRR, INSIG2, EN1, C1QL2, IFIH1, ZBTB38, HIGD2B, MIR630, GOLGA6B, BBS4, FAABTP, TBC1D15,
MRS2P2, FSIP2, LOC285074, XDH, CXCR2, AFF3, LRRC49, YARS2, NOX5, SULT1C3, SULT1C4, TSPAN8, GCC2, RANBP2, WDR75, RAB3IP, SMAD3, LOC645949, KLF15, C3orf22, CHST13, CCDC141, ABCG8, PLEKHH2, TTC21B-AS1,
LOC100506124, TTC21B, INHBB, C2orf76, PUM2, SNORA58, COL6A6, TMCC1, HCN4, MERTK, TMEM87B, SNORA7B, MBD4, TTC27, RNU4ATAC, IFT122, TLK1, SOCS5, P2RY12, MUC13, EPCAM, MIR559, H1-10-AS1, H1-10, SEPTIN10,
CYRIA, P2RY14, SOS1, LOC728730, BUB1, MIR548AD, PPIH, GPBAR1, AAMP, PNKD, CNPPD1, ZNG1B, EML6, LOC389033, ADPGK, PTPN18, RAB21, MIR4267, PSMD14, CALCRL, RIMKLA, TMEM202, ITGAV, HEXA-AS1, HEXA,
GRAMD2A, ALG10B, MYO1B, CXCR2P1, RUFY4, MIR548I1, PROC, MIR4783, IWS1, LIMS2, GPR17, MYO7B, SAP130, POLR2D, AMMECR1L, SFT2D3, ABCD2, PKP2, SULT1C5P, RAPGEF4, LRRK2, TRHDE-AS1, PLXNA1, UROC1, ZXDC,
CFAP100, ALDH1L1-AS1, ATAD2B, SCTR, RALB, MIEN1, MIR4728, ANKRD44, NUDT16, TCAP, PNMT, MRPL3, STARD3, LOC339874, NUDT16L2P, ATP2C1, PGAP3, FARSB, MIR4774, NOSTRIN, MIR3679, REG1A, SNX4, PLXND1, OSBPL11,
ROPN1B, KIF21A, PCGEM1, ZMYND12, PPCS, MIR5092, DZIP1L, HEG1, FAM86JP, ALG1L1P, ARPC2, REDIC1, MBNL1-AS1, EPB41L5, RAB6C, SLC39A10, IMP4, VMA22, POTEE, GPR148, GLS, KCNS3, CYP27C1, UGGT1, HS6ST1,
WDR33, ANAPC1, CRTC3, DDX1, REC114, MIR5002, INSYN1, CD276, ALDH1L1-AS2, SLC41A3, CHCHD6, RSRC1, WDR35, NR4A2, NEUROD2, PPP1R1B, MOGAT1, CCDC140, FBLN7, RPL32P3, KCNE4, UMPS, KCNK12, MAP4K3, LINC00486,
GALM, ZNF148, TBC1D21, YBX1, LOC100129924, SVBP, ERMAP, C1orf50, P3H1, CLDN19, MGLL, UACA, MIR4785, EEFSEC, CCDC74A, MTLN, SRGAP2B, MALL, LOC440910, RAB6D, LINC01120, MARCO, SATB2-AS1, RAB6C-AS1, OCLN,
SLC4A10, FAM168B, PLEKHB2, DDX11L2, AMER3, LOC283731, ISLR2, ISLR, STRA6, MIR4753, ERMN, STAT4, TBR1, GPD2, CELF6, PKM, ACVR1, ERCC3, MAP3K2, TNS1, DMAP1, IGFBP5, DNM1L, MIR3125, RPL37A,
TMEM53, KIF2C, LOC100506474, STOML1, HDDC3, MAN2A2, FES, FURIN, FRS2, PRC1-AS1, PRC1, DNAJC27-AS1, MESP1, PEX11A, WDR93, PLIN1, CLASP1, NPTN, ALDH1L1, LINC03124, GABARAPL3, LOC401010, NEO1, TRAPPC12, CCDC14,
ROPN1, EFCAB12, GRB7, GOLGA6A, MED12L, GMEB2, ITGB5, CAP1, RLF, TMCO2, ACAD11, NPHP3-ACAD11, LOC100507334, FAR2P2, LOXL1-AS1, CCDC30, MIR4262, NTSR2, CARF, WDR12, UGGT2, MYLK-AS1, SLC12A8, ZNF691, FAM138B,
FIGN, EML4, LOXL1, B3GALNT2, RNASEH1, ADI1, RNASEH1-DT, SATB2, LOC100287010, ARHGEF4, LINC01304, LOC100507140, CAVIN2, REEP1, TNP1, GUCA2B, UROD, MAIP1, ACVR1C, UPP2, PARP6, CYTIP, HECW2, RBMS3, GALNT14,
SMPD4, TICRR, MIR5584, IGFBP2, TMEFF2, SNORD46, SNORD55, SNORD38B, SNORD38A, RPS8, LGR5, LIMS1, UNC45A, RCCD1, NGRN, CREG2, LINC01270, CIB1, KIF7, LINC00570, ZNF774, OSBPL6, MIR5188, UBC, DHX37,
SGPP2, PAX3, TTLL13, MIR5094, ARPIN, LOC729739, CYP11A1, ERGIC2, FAR2, TTC7A, ATXN7L3B, WDSUB1, SCHIP1, PPT1, COL9A2, ZMPSTE24, SCG2, MSH2, CPEB1, LOC400940, HSPBAP1, SLC49A4, SOX11, LOC100129550, CD86,
FAM117B, GOLGB1, IQCB1, LOC100507377, CFLAR-AS1, EPHA4, MANSC4, BZW1, MRPS35, REP15, FAM219B, MPI, CDC20, MED8, MPL, HYI, ELOVL1, TBCE, TIE1, CFAP57, TMEM125, EBNA1BP2, CFAP144, C1orf210, RPS7,
CCDC24, SLC6A9, STEAP3, GGPS1, ICA1L, KCNH7, AOX1, ARID4B, GALNT5, BCYRN1, CYS1, KLF11, HECTD3, GUCA2A, TYW5, ACSL3, CAPN13, ZPBP2, CDK12, LINC00928, CCDC74B, MED15P9, TMEM14EP, ASB9P1, TRIB2,
BEST4, DYNLT4, BTBD19, PLK3, EIF2B3, ARMH1, ODC1, SNORA80B, EDC3, CYP1A1, CLK3, BABAM2, MYT1L-AS1, STAG1, SEMA7A, GDPGP1, BLM, MESP2, SRBD1, NIFK-AS1, PDIA6, IDH2, KCNF1, SV2B, E2F6,
CDRT15P3, GYPC, IQGAP1, SCAMP2, PECR, TMEM169, FAHD2B, IQCJ, EPAS1, ANPEP, IKZF3, ARPIN-AP3S2, AP3S2, MRPL44, SERPINE2, AP1S3, EDN2, LOC100144595, MFSD2A, HYCC2, SH3RF3, NDUFS5, FSHR, CITED4, SCN1A,
RMDN2, LYPD1, CCDC148-AS1, SILC1, PARP14, DTX3L, ILDR1, PARP15, SLC15A2, LPIN1, SLC2A1-DT, EAF2, CFLAR, MIR198, LRRC58, RABL3, NDUFB4, HGD, MIR4313, CIMAP1C, DNM1P35, STXBP5L, ORC2, GPR156, NDUFB3,
COX5A, RPP25, SZT2, NEIL1, MIR631, MAN2C1, GOLGA6D, GOLGA6C, PPCDC, COLEC11, COMMD4, SNX33, CSPG4, IMP3, SNUPN

Gene set: NCIH69
Human Caucasian lung small cell carcinoma cell line. (BRENDA Tissue and Enzyme Source Ontology, BTO_0003022)
